# miR-423-5p (seed GAGGGGC)

Organism: Homo sapiens
Source: TargetScanHuman 8.0
Method: default predictions from seed matches in 3' UTRs; a lower score predicts stronger repression

Members: hsa-miR-3184-5p UGAGGGGCCUCAGACCGAGCUUUU; hsa-miR-423-5p UGAGGGGCAGAGAGCGAGACUUU

Cumulative weighted context++ score -0.4 or lower (97):
- IDH2 (isocitrate dehydrogenase (NADP(+)) 2)
- UBE2R2 (ubiquitin conjugating enzyme E2 R2)
- NUMBL (NUMB like endocytic adaptor protein)
- DKFZP761J1410
- CNBP (CCHC-type zinc finger nucleic acid binding protein)
- MARK2 (microtubule affinity regulating kinase 2)
- DYRK1B (dual specificity tyrosine phosphorylation regulated kinase 1B)
- METTL27 (methyltransferase like 27)
- ZNF772 (zinc finger protein 772)
- DOLPP1 (dolichyldiphosphatase 1)
- RPRM (reprimo, TP53 dependent G2 arrest mediator homolog)
- CDC42SE1 (CDC42 small effector 1)
- ATXN7L3 (ataxin 7 like 3)
- SMIM3 (small integral membrane protein 3)
- KLHL3 (kelch like family member 3)
- THBS3 (thrombospondin 3)
- CNTN2 (contactin 2)
- TEF (TEF transcription factor, PAR bZIP family member)
- NPTXR (neuronal pentraxin receptor)
- TMUB2 (transmembrane and ubiquitin like domain containing 2)
- FAM222B (family with sequence similarity 222 member B)
- ARK2C (arkadia (RNF111) C-terminal like ring finger ubiquitin ligase 2C)
- CYP4F22 (cytochrome P450 family 4 subfamily F member 22)
- U2AF2 (U2 small nuclear RNA auxiliary factor 2)
- NFIX (nuclear factor I X)
- EVX1 (even-skipped homeobox 1)
- RASL10B (RAS like family 10 member B)
- ASB14 (ankyrin repeat and SOCS box containing 14)
- BAP1 (BRCA1 associated deubiquitinase 1)
- PDAP1 (PDGFA associated protein 1)
- FOXP4 (forkhead box P4)
- SNPH (syntaphilin)
- THTPA (thiamine triphosphatase)
- PA2G4 (proliferation-associated 2G4)
- ADISSP (adipose secreted signaling protein)
- YIF1A (Yip1 interacting factor homolog A, membrane trafficking protein)
- NKIRAS2 (NFKB inhibitor interacting Ras like 2)
- SMG6 (SMG6 nonsense mediated mRNA decay factor)
- NUCB1 (nucleobindin 1)
- SPRED3 (sprouty related EVH1 domain containing 3)
- ODC1 (ornithine decarboxylase 1)
- H3C11 (H3 clustered histone 11)
- FLJ27365
- STK32B (serine/threonine kinase 32B)
- NGFR (nerve growth factor receptor)
- SRRM3 (serine/arginine repetitive matrix 3)
- MKS1 (MKS transition zone complex subunit 1)
- ARB2A (ARB2 cotranscriptional regulator A)
- SOX12 (SRY-box transcription factor 12)
- PKIA (cAMP-dependent protein kinase inhibitor alpha)
- SYP (synaptophysin)
- NAALADL1 (N-acetylated alpha-linked acidic dipeptidase like 1)
- THRA (thyroid hormone receptor alpha)
- ERF (ETS2 repressor factor)
- RIMS4 (regulating synaptic membrane exocytosis 4)
- TRNP1 (TMF1 regulated nuclear protein 1)
- TSPAN3 (tetraspanin 3)
- SYCN (syncollin)
- AP2M1 (adaptor related protein complex 2 subunit mu 1)
- TMEM41A (transmembrane protein 41A)
- ZNF608 (zinc finger protein 608)
- MED16 (mediator complex subunit 16)
- VGF (VGF nerve growth factor inducible)
- NACC1 (nucleus accumbens associated 1)
- PRKACA (protein kinase cAMP-activated catalytic subunit alpha)
- GLP1R (glucagon like peptide 1 receptor)
- NTN1 (netrin 1)
- NFAM1 (NFAT activating protein with ITAM motif 1)
- RNF43 (ring finger protein 43)
- MFAP2 (microfibril associated protein 2)
- TOM1 (target of myb1 membrane trafficking protein)
- EIF4A1 (eukaryotic translation initiation factor 4A1)
- TYRO3 (TYRO3 protein tyrosine kinase)
- GRM4 (glutamate metabotropic receptor 4)
- SRM (spermidine synthase)
- URM1 (ubiquitin related modifier 1)
- GLYR1 (glyoxylate reductase 1 homolog)
- CADM3 (cell adhesion molecule 3)
- FLNB (filamin B)
- AC010441.1
- NNAT (neuronatin)
- HNRNPUL1 (heterogeneous nuclear ribonucleoprotein U like 1)
- SMARCC2 (SWI/SNF related BAF chromatin remodeling complex subunit C2)
- FKBP4 (FKBP prolyl isomerase 4)
- NAGPA (N-acetylglucosamine-1-phosphodiester alpha-N-acetylglucosaminidase)
- ANKRD52 (ankyrin repeat domain 52)
- RTL8A (retrotransposon Gag like 8A)
- CELSR2 (cadherin EGF LAG seven-pass G-type receptor 2)
- MAP7D1 (MAP7 domain containing 1)
- TCF23 (transcription factor 23)
- WNT9B (Wnt family member 9B)
- RNPEPL1 (arginyl aminopeptidase like 1)
- RTL8B (retrotransposon Gag like 8B)
- UQCC1 (ubiquinol-cytochrome c reductase complex assembly factor 1)
- PLCB1 (phospholipase C beta 1)
- RP11-793H13.10
- GAL3ST4 (galactose-3-O-sulfotransferase 4)

Score from -0.4 to -0.2 (70):
- ANGPTL2 (angiopoietin like 2)
- NMNAT2 (nicotinamide nucleotide adenylyltransferase 2)
- SLC24A4 (solute carrier family 24 member 4)
- RASAL2 (RAS protein activator like 2)
- RAD51L3-RFFL (RAD51L3-RFFL readthrough)
- ELAVL3 (ELAV like RNA binding protein 3)
- NFATC4 (nuclear factor of activated T cells 4)
- PITPNM2 (phosphatidylinositol transfer protein membrane associated 2)
- DLGAP3 (DLG associated protein 3)
- ATP8B2 (ATPase phospholipid transporting 8B2)
- FBXL16 (F-box and leucine rich repeat protein 16)
- VEZF1 (vascular endothelial zinc finger 1)
- DAAM2 (dishevelled associated activator of morphogenesis 2)
- GK5 (glycerol kinase 5)
- KDM2A (lysine demethylase 2A)
- TSPYL2 (TSPY like 2)
- BCAS3 (BCAS3 microtubule associated cell migration factor)
- ELOVL3 (ELOVL fatty acid elongase 3)
- TPCN1 (two pore segment channel 1)
- ACHE (acetylcholinesterase (Yt blood group))
- ASB6 (ankyrin repeat and SOCS box containing 6)
- SUPT6H (SPT6 homolog, histone chaperone and transcription elongation factor)
- SMARCD1 (SWI/SNF related BAF chromatin remodeling complex subunit D1)
- FKBP5 (FKBP prolyl isomerase 5)
- PCYOX1 (prenylcysteine oxidase 1)
- PER1 (period circadian regulator 1)
- S1PR1 (sphingosine-1-phosphate receptor 1)
- SRRM4 (serine/arginine repetitive matrix 4)
- MYO9B (myosin IXB)
- MYBL2 (MYB proto-oncogene like 2)
- SLCO2A1 (solute carrier organic anion transporter family member 2A1)
- IGF2BP1 (insulin like growth factor 2 mRNA binding protein 1)
- MED22 (mediator complex subunit 22)
- FMNL3 (formin like 3)
- MARK4 (microtubule affinity regulating kinase 4)
- AMBRA1 (autophagy and beclin 1 regulator 1)
- ONECUT3 (one cut homeobox 3)
- RTL8C (retrotransposon Gag like 8C)
- ZNF787 (zinc finger protein 787)
- MGLL (monoglyceride lipase)
- CTDNEP1 (CTD nuclear envelope phosphatase 1)
- RAB5B (RAB5B, member RAS oncogene family)
- FAM168A (family with sequence similarity 168 member A)
- RNF19B (ring finger protein 19B)
- NGF (nerve growth factor)
- MAMSTR (MEF2 activating motif and SAP domain containing transcriptional regulator)
- AGAP2 (ArfGAP with GTPase domain, ankyrin repeat and PH domain 2)
- RAD23A (RAD23 nucleotide excision repair protein A)
- PBX2 (PBX homeobox 2)
- SSBP3-AS1 (SSBP3 antisense RNA 1)
- PAOX (polyamine oxidase)
- GRM1 (glutamate metabotropic receptor 1)
- CASP2 (caspase 2)
- TMEM120B (transmembrane protein 120B)
- WIPF2 (WAS/WASL interacting protein family member 2)
- STK24 (serine/threonine kinase 24)
- RFFL (ring finger and FYVE like domain containing E3 ubiquitin protein ligase)
- CREBZF (CREB/ATF bZIP transcription factor)
- USF2 (upstream transcription factor 2, c-fos interacting)
- FOSL2 (FOS like 2, AP-1 transcription factor subunit)
- AL020996.1
- ATG13 (autophagy related 13)
- AC006486.1
- KLC2 (kinesin light chain 2)
- LHX6 (LIM homeobox 6)
- NAV1 (neuron navigator 1)
- DERL3 (derlin 3)
- CRTC2 (CREB regulated transcription coactivator 2)
- PEX16 (peroxisomal biogenesis factor 16)
- INO80 (INO80 complex ATPase subunit)

Score weaker than -0.2, or not scored (65):
- EFNA3 (ephrin A3)
- HM13 (histocompatibility minor 13)
- DBP (D-box binding PAR bZIP transcription factor)
- TNRC6B (trinucleotide repeat containing adaptor 6B)
- OTUD7B (OTU deubiquitinase 7B)
- NDST1 (N-deacetylase and N-sulfotransferase 1)
- NRXN2 (neurexin 2)
- MYO1D (myosin ID)
- FBRS (fibrosin)
- MPRIP (myosin phosphatase Rho interacting protein)
- ZMAT3 (zinc finger matrin-type 3)
- AZGP1 (alpha-2-glycoprotein 1, zinc-binding)
- TBC1D16 (TBC1 domain family member 16)
- RABIF (RAB interacting factor)
- PDE1B (phosphodiesterase 1B)
- KAT7 (lysine acetyltransferase 7)
- ERBB2 (erb-b2 receptor tyrosine kinase 2)
- DCUN1D3 (defective in cullin neddylation 1 domain containing 3)
- RNF5 (ring finger protein 5)
- TGFBR3 (transforming growth factor beta receptor 3)
- DLGAP4 (DLG associated protein 4)
- METRN (meteorin, glial cell differentiation regulator)
- UBALD1 (UBA like domain containing 1)
- ZBTB7B (zinc finger and BTB domain containing 7B)
- GMPPB (GDP-mannose pyrophosphorylase B)
- ZMYM4 (zinc finger MYM-type containing 4)
- MAP3K3 (mitogen-activated protein kinase kinase kinase 3)
- BAZ2A (bromodomain adjacent to zinc finger domain 2A)
- ABCA9 (ATP binding cassette subfamily A member 9)
- N4BP3 (NEDD4 binding protein 3)
- DVL3 (dishevelled segment polarity protein 3)
- WT1 (WT1 transcription factor)
- SLC20A2 (solute carrier family 20 member 2)
- TRIOBP (TRIO and F-actin binding protein)
- GRWD1 (glutamate rich WD repeat containing 1)
- BMPR2 (bone morphogenetic protein receptor type 2)
- GDF5-AS1 (GDF5 antisense RNA 1)
- NBEAL2 (neurobeachin like 2)
- ZDHHC5 (zDHHC palmitoyltransferase 5)
- G3BP1 (G3BP stress granule assembly factor 1)
- CCDC9B (coiled-coil domain containing 9B)
- VPS37D (VPS37D subunit of ESCRT-I)
- PAK3 (p21 (RAC1) activated kinase 3)
- APOOL (apolipoprotein O like)
- SHANK3 (SH3 and multiple ankyrin repeat domains 3)
- GLIPR2 (GLI pathogenesis related 2)
- CBX5 (chromobox 5)
- AJUBA (ajuba LIM protein)
- TRIM41 (tripartite motif containing 41)
- GRHL2 (grainyhead like transcription factor 2)
- SRRD (SRR1 domain containing)
- KCNK5 (potassium two pore domain channel subfamily K member 5)
- BMP8A (bone morphogenetic protein 8a)
- AK1 (adenylate kinase 1)
- ENGASE (endo-beta-N-acetylglucosaminidase)
- SHLD1 (shieldin complex subunit 1)
- KCNC3 (potassium voltage-gated channel subfamily C member 3)
- ZNF609 (zinc finger protein 609)
- GDF11 (growth differentiation factor 11)
- KLHL26 (kelch like family member 26)
- CHRM3 (cholinergic receptor muscarinic 3)
- CYTH2 (cytohesin 2)
- RP11-195F19.5
- DDX6 (DEAD-box helicase 6)
- WWC1 (WW and C2 domain containing 1)
